Organism: Homo sapiens
Source: Harmonizome dataset COMPARTMENTS Text-mining Protein Localization Evidence Scores
Set type: cellular component
Association: protein-cellular component associations from automated text-mining of biomedical literature
Measurement: association by text-mining

Genes (76):
PRF1, ERVW-1, PLA2G1B, CD4, CCR5, NRXN1, C7, PLA2G2A, CPVL, GZMB, ADGRL3, ARL8B, ADGRL2, APLF, STX1A, ADSL, ST6GAL2, PIGY, OTP, ARSL, C2, CD7, ITGAM, ARSD, CD55,
PITPNA, DENND2B, C9, GZMA, LTA4H, CYP4V2, SERPINH1, KIF5B, CHRNA4, ANTXR2, LGALS7, ST8SIA2, IL2, HRC, ZNF79, FASLG, GLIS2, STX1B, SHB, DEFB4A, RAB25, SCTR, CD22, LATS1, ATP5F1E,
ANTXR1, GH2, SLC16A2, TDG, INA, POU2F3, NECTIN2, CD46, CFI, CD81, ANPEP, ITGAL, ST6GAL1, CFB, RBMS1, IFT122, FHL2, HCN2, RRAS, STING1, ARSB, GNLY, ST14, HRH1, PTAFR,
SIL1

Gene list: other organism cell
A cell of a secondary organism with which the first organism is interacting. (Gene Ontology, GO_0044216)
